synaptic vesicle cycle
Gallus gallus, Gene Ontology annotations

A biological process in which synaptic vesicles are loaded with neurotransmitters, move to the active zone, exocytose and are then recycled via endocytosis, ultimately leading to reloading with neurotransmitters.

Identifier: GO:0099504
Parent terms: is a establishment of localization in cell; is a vesicle-mediated transport in synapse
Child terms with annotated genes: synaptic vesicle exocytosis (34); synaptic vesicle recycling (35); synaptic vesicle clustering (9); synaptic vesicle lumen acidification (10); neurotransmitter loading into synaptic vesicle (5)
Aspect: biological process
Evidence codes: IEA electronic annotation

Genes annotated directly (2):
- SYN2 (synapsin II): involved in, IEA
- ATG7 (autophagy related 7): involved in, IEA

Further genes annotated to more specific terms (87):
SH3GL1 CPLX1 STX11 SV2A RIMS2 EPS15L1 SYT9 AP3M2 SYT8 DOC2B LOC415414 ATP6V0C BLTP1 AP2S1 STXBP1 SYT4 DNM3 CAPN2 CDH2 ATP6V0A4 A0A8V1AB59 OTOF GIT1 CANX OPHN1
SNCB A0A8V0ZNI0 SNCG AP2B1 ATP6V1C1 RPH3AL ITSN2 SYT1 PACSIN1 UNC13A ATP6AP2 CADPS2 A0A8V0Z2H4 RAB3A ATP6V1G1 ATP6V1A STON2 RIMS1 SYT7 A0A8V0ZMJ5 ATP6V0A1 SNAP25 SNAP29 SLC18A2 AP3B2
SCRIB ITSN1 PCLO SLC32A1 CADPS SLC17A5 A0A8V0YRI6 STON1 ATP6V1D CPLX2 STX1A A0A8V0X654 SLC17A8 LOC769223 RIMS3 DNM1 SYT11 RPH3A AP3D1 STX19 CTNNB1 A0A8V0Y343 BLOC1S6 SH3GL2 SYT13
AMPH CPLX3 MX1 CTBP1 SYNJ1 RIMS4 BSN SYNJ2 ATP6V1H DNAJC6 CPLX4 ATP6V1G3
